Dpysl3
Mus musculus, miEAA, miRTarBase mature

microRNAs (2):
- mmu-miR-340-5p
- mmu-miR-425-5p
